maturity-onset diabetes of the young type 3
Xenopus tropicalis, Alliance of Genome Resources disease annotations

A maturity-onset diabetes of the young that has material basis in mutation in the HNF1A gene on chromosome 12q24.31.

Identifier: DOID:0111102
Synonyms: MODY3; MODY, Type 3
Parent terms: is a maturity-onset diabetes of the young
Evidence codes: IEA electronic annotation

Associated genes (1):
- hnf1a (HNF1 homeobox A): implicated via orthology, IEA based on HNF1A (Hsa), Hnf1a (Mmu)
